GOBP_REGULATION_OF_CALCINEURIN_MEDIATED_SIGNALING
Homo sapiens, MSigDB 2026.2.Hs, GO biological process

regulation of calcineurin-mediated signaling

Exact source: GO:0106056

Members (35):
C10orf71, PPP3CB, MYOZ1, PPP3R1, CHP1, ACTN3, SLC8A2, CIB1, MYOZ2, PPP3CA, PLCG2, PTBP1, LACRT, CHERP, AKAP5, CHP2, CAMTA1, SPPL3, LMCD1, RCAN1, PPP3R2, CLEC7A, AKAP6, DYRK2, FHL2,
SLC9A1, ATP2B4, GSK3B, PRNP, HOMER3, TNF, HOMER2, PPP3CC, IGF1, EFHB
